pyruvate metabolic process
Danio rerio, ZFIN single-gene phenotypes, by affected structure or process

The chemical reactions and pathways involving pyruvate, 2-oxopropanoate.

Identifier: GO:0006090
Synonyms: pyruvate metabolism
Parent terms: is a monocarboxylic acid metabolic process
Child terms with annotated genes: glycolytic process (4)
Aspect: biological process

Genes whose perturbation gives this phenotype (1):
- cox7a1 (cytochrome c oxidase subunit 7A1): (decreased occurrence) cox7a1<brn6/brn6> ZDB-PUB-240505-3

Further genes annotated to more specific terms (3):
etfdh, mpi, scn1lab
